Relations of Homo sapiens VGLL3 in curated interaction databases, through Pathway Commons

VGLL3 interacts with CDPF1 (IntAct/BioGRID) [PMID 32296183]; CERCAM (IntAct/BioGRID) [PMID 32296183]; CFTR (IntAct/BioGRID) [PMID 26618866]; CNFN (IntAct/BioGRID) [PMID 32296183]; CTRC (IntAct/BioGRID) [PMID 32296183]; CYSRT1 (IntAct/BioGRID) [PMID 32296183]; DTX2 (IntAct/BioGRID) [PMID 32296183, 35198878]; EGLN3 (IntAct/BioGRID) [PMID 26972000]; ESM1 (IntAct/BioGRID) [PMID 32296183]; FAM168B (IntAct/BioGRID) [PMID 32296183]; FRS3 (IntAct/BioGRID) [PMID 32296183]; HGS (IntAct/BioGRID) [PMID 32296183]; INCA1 (IntAct/BioGRID) [PMID 32296183]; KDM5B (BioGRID) [PMID 19336002]; KPRP (IntAct/BioGRID) [PMID 32296183]; KRTAP1-1 (IntAct/BioGRID) [PMID 32296183]; KRTAP10-7 (IntAct/BioGRID) [PMID 32296183]; KRTAP10-8 (IntAct/BioGRID) [PMID 32296183]; KRTAP10-9 (IntAct/BioGRID) [PMID 32296183]; KRTAP11-1 (IntAct/BioGRID) [PMID 32296183]; KRTAP12-1 (IntAct/BioGRID) [PMID 32296183]; KRTAP12-2 (IntAct/BioGRID) [PMID 32296183]; KRTAP12-3 (IntAct/BioGRID) [PMID 32296183]; KRTAP13-2 (IntAct/BioGRID) [PMID 32296183]; KRTAP15-1 (IntAct/BioGRID) [PMID 32296183].
VGLL3 interacts with KRTAP19-1 (IntAct/BioGRID) [PMID 32296183]; KRTAP19-2 (IntAct/BioGRID) [PMID 32296183]; KRTAP19-6 (IntAct/BioGRID) [PMID 32296183]; KRTAP19-7 (IntAct/BioGRID) [PMID 32296183]; KRTAP3-1 (IntAct/BioGRID) [PMID 32296183]; KRTAP3-3 (IntAct/BioGRID) [PMID 32296183]; KRTAP4-11 (IntAct/BioGRID) [PMID 32296183]; KRTAP4-2 (IntAct/BioGRID) [PMID 32296183]; KRTAP5-11 (IntAct/BioGRID) [PMID 32296183]; KRTAP5-6 (IntAct/BioGRID) [PMID 32296183]; KRTAP6-1 (IntAct/BioGRID) [PMID 32296183]; KRTAP6-2 (IntAct/BioGRID) [PMID 32296183]; KRTAP9-2 (IntAct/BioGRID) [PMID 32296183]; KRTAP9-3 (IntAct/BioGRID) [PMID 32296183]; KRTAP9-8 (IntAct/BioGRID) [PMID 32296183]; LASP1 (IntAct/BioGRID) [PMID 32296183]; LENG8 (IntAct/BioGRID) [PMID 32296183]; MDFI (IntAct/BioGRID) [PMID 32296183]; MYO15B (BioGRID) [PMID 32296183]; OXER1 (IntAct/BioGRID) [PMID 32296183]; PCSK5 (IntAct/BioGRID) [PMID 32296183]; PITX1 (IntAct/BioGRID) [PMID 32296183]; PITX2 (IntAct/BioGRID) [PMID 32296183]; PLA2G10 (IntAct/BioGRID) [PMID 32296183]; POGZ (IntAct/BioGRID) [PMID 32296183].
VGLL3 interacts with POU2AF1 (IntAct/BioGRID) [PMID 32296183]; PRR22 (BioGRID) [PMID 32296183]; RBPMS (IntAct/BioGRID) [PMID 32296183]; RNF4 (BioGRID) [PMID 29180619]; RUSC1 (IntAct/BioGRID) [PMID 32296183]; SMARCC1 (IntAct/BioGRID) [PMID 32296183]; SMOC1 (IntAct/BioGRID) [PMID 32296183]; SPMIP9 (IntAct/BioGRID) [PMID 32296183]; TBX15 (IntAct/BioGRID) [PMID 32296183]; TEAD1 (IntAct/BioGRID) [PMID 32296183]; TEAD2 (IntAct/BioGRID) [PMID 32296183]; TEAD3 (IntAct/BioGRID) [PMID 32296183]; TEAD4 (IntAct/BioGRID) [PMID 32296183]; TRIM42 (IntAct/BioGRID) [PMID 32296183]; TSC1 (IntAct/BioGRID) [PMID 32296183]; TSPAN4 (IntAct/BioGRID) [PMID 32296183]; UFSP1 (IntAct/BioGRID) [PMID 32296183]; YPEL3 (BioGRID) [PMID 32296183]; ZNF34 (BioGRID) [PMID 32296183].